Organism: Arabidopsis thaliana
Source: Gene Ontology annotations
Aspect: biological process
Evidence codes: IEA electronic annotation

Genes annotated directly: involved in, IEA (5):
- ADK1
- AT5G50370 (Adenylate kinase family protein)
- GK-1 (guanylate kinase 1)
- AT3G06200 (P-loop containing nucleoside triphosphate hydrolases superfamily protein)
- AGK2 (guanylate kinase)

Further genes annotated to more specific terms (205):
ADK2 ADSS AO APT1 APT2 APT3 APT4 APT5 APTX ASE1 ASE2 ASE3 AT1G04280 AT1G12000 AT1G12230 AT1G16350 AT1G17410 AT1G20950 AT1G22170 AT1G31220 AT1G36280 AT1G47370 AT1G47845 AT1G51650 AT1G55090
AT1G56190 AT1G63290 AT1G63660 AT1G64190 AT1G70570 AT1G76550 AT1G79470 AT2G05140 AT2G07698 AT2G07741 AT2G19680 AT2G35040 AT2G35390 AT2G36580 AT2G37690 AT2G42910 AT2G44530 AT2G45290 AT3G01850 AT3G02360 AT3G04050 AT3G25960 AT3G49160 AT3G52990 AT3G55650
AT3G55810 AT3G60750 AT4G00895 AT4G17360 AT4G18440 AT4G23895 AT4G23900 AT4G26210 AT4G26390 AT4G29480 AT5G08570 AT5G08670 AT5G08680 AT5G08690 AT5G14590 AT5G19150 AT5G40270 AT5G40290 AT5G41670 AT5G42740 AT5G44520 AT5G47030 AT5G47435 AT5G48960 AT5G56350
AT5G58330 AT5G63680 ATHXK4 AtMg00040 atp1 ATP3 ATP4 ATP5 ATP6-1 atp6-2 atp9 atpA atpB ATPC1 ATPC2 ATPD atpE atpF atpH atpI ATPQ c-NAD-MDH1 c-NAD-MDH2 c-NAD-MDH3 cICDH
CRSH EMB2024 EMB3119 ENO1 ENOC FAC1 FBA1 FBA2 FBA4 FBA5 FBA6 FBA7 FBA8 G6PD1 G6PD2 G6PD3 G6PD4 G6PD5 G6PD6 GAPC1 GAPC2 GAPCP-1 GAPCP-2 GC1 HGPT
HINT3 HINT4 HIT3 HKL1 HKL3 HXK1 HXK2 HXK3 ICDH iPGAM1 iPGAM2 LOS2 MEE51 NADK1 NADK2 NADK3 NADP-ME2 NAPRT1 NAPRT2 NDPK1 NDPK2 NDPK3 NIC2 NIC3 NMNAT
NOGC1 NUDX1 NUDX19 PARG2 PDE334 PDE345 PEPR1 PFK1 PFK2 PFK3 PFK4 PFK5 PFK6 PFK7 PGI1 PGK PGK1 PGL1 PGL2 PGL4 PGL5 PGM PKP-ALPHA PKP-BETA1 PKp3
PPOX PRS2 PRS3 PSKR1 PUR2 PUR4 PUR5 PUR7 QPT QS RPE RPI2 RSH1 RSH2 RSH3 RSW10 SDP6 TEJ THFS TIM TPI TRA2 VAB1 VAB2 VAB3
VHA-A VHA-A2 VHA-A3 VMA10 WAKL10

GO term: purine nucleotide metabolic process
The chemical reactions and pathways involving a purine nucleotide, a compound consisting of nucleoside (a purine base linked to a deoxyribose or ribose sugar) esterified with a phosphate group at either the 3' or 5'-hydroxyl group of the sugar.
Identifier: GO:0006163
Synonyms: purine nucleotide metabolism
Parent terms: is a nucleotide metabolic process; is a purine-containing compound metabolic process
Child terms with annotated genes: purine nucleotide biosynthetic process (95); purine nucleotide catabolic process (64); NADP+ metabolic process (37); purine ribonucleotide metabolic process (149); purine deoxyribonucleotide metabolic process (3); NAD+ metabolic process (22); cyclic purine nucleotide metabolic process (6)
